Compounds and their targets, DGIdb
Organism: Homo sapiens
Each line gives the genes, then the name.

GRM2 (modulator; GuideToPharmacology) -> GSK1331258
GRM2 (modulator; GuideToPharmacology) -> [3H]JNJ-40068782
GRM2 (modulator; GuideToPharmacology) -> 4-MPPTS
GRM2 (modulator; GuideToPharmacology) -> THIIC
GRM2 (modulator; GuideToPharmacology) -> JNJ-46281222
GRM2 (modulator; GuideToPharmacology) -> 3-MPPTS
GRM2 (modulator; GuideToPharmacology) -> JNJ-42153605
GRM2 (modulator; GuideToPharmacology) -> CYPPTS
GRM2 (modulator; GuideToPharmacology) -> [3H]2,2,2-TEMPS
GRM2 (modulator; GuideToPharmacology) -> BIPHENYLINDANONE A
GRM2 (modulator; GuideToPharmacology) -> MNI-136
GRM2 (modulator; GuideToPharmacology) -> JNJ-40068782
GRM2 (modulator; GuideToPharmacology) -> 4-APPES
GRM2 (modulator; GuideToPharmacology) -> AZD8529
GRM2 (modulator; GuideToPharmacology) -> MNI-135
GRM2 (modulator; GuideToPharmacology) -> GSK1331268
GRM2 (modulator; GuideToPharmacology); GRM3 (modulator; GuideToPharmacology) -> COMPOUND 2 [PMID: 21105727]
GRM2 (modulator; GuideToPharmacology); GRM3 (modulator; GuideToPharmacology) -> RO4491533
GRM3 (agonist; GuideToPharmacology); APEX1 (DTC); TDP1 (DTC) -> ISOSPAGLUMIC ACID
GRM3 (agonist; GuideToPharmacology); GRM2 (agonist; GuideToPharmacology) -> (2R,3R)-APDC
GRM3 (inhibitor; GuideToPharmacology); GRM2 (agonist; GuideToPharmacology) -> LY395756
GRM3 (modulator; ChEMBL, TTD); GRM2 (modulator; ChEMBL, TTD) -> DECOGLURANT
GRM3 (modulator; GuideToPharmacology) -> LY2389575
GRM3 (modulator; GuideToPharmacology) -> VU0650786
GRM3 (modulator; GuideToPharmacology); GRM2 (modulator; GuideToPharmacology) -> COMPOUND 4 [PMID: 21105727]
GRM3 (modulator; GuideToPharmacology); GRM2 (modulator; GuideToPharmacology) -> COMPOUND 3 [PMID: 21105727]
GRM4 (DTC) -> N-(3-(DIFLUOROMETHOXY)PHENYL)PICOLINAMIDE
GRM4 (DTC) -> N-(3-(TRIFLUOROMETHYL)PHENYL)PICOLINAMIDE
GRM4 (DTC) -> N-(3,4-DICHLOROPHENYL)PICOLINAMIDE
GRM4 (DTC) -> N-(3-(TRIFLUOROMETHOXY)PHENYL)PICOLINAMIDE
GRM4 (agonist; GuideToPharmacology) -> FP0429
GRM4 (agonist; GuideToPharmacology); GRM6 (agonist; GuideToPharmacology); GRM7 (agonist; GuideToPharmacology) -> LSP4-2022
GRM4 (modulator, positive modulator; ChEMBL, GuideToPharmacology) -> FOLIGLURAX
GRM4 (modulator; DTC, GuideToPharmacology); GRM6 (DTC) -> VU0364770
GRM4 (modulator; GuideToPharmacology) -> COMPOUND 22A [PMID: 21688779]
GRM4 (modulator; GuideToPharmacology) -> VU0361737
GRM4 (modulator; GuideToPharmacology) -> ADX88178
GRM4 (modulator; GuideToPharmacology) -> VU0092145
GRM4 (modulator; GuideToPharmacology) -> VU0155041
GRM4 (modulator; GuideToPharmacology) -> COMPOUND 11 [PMID: 20638279]
